Organism: Homo sapiens
Source: Enrichr library Rummagene transcription factors
Set type: gene sets mined from supplementary tables of open-access papers
Resource: https://rummagene.com/

Genes (23):
ACVR2B HRAS JUN TLL2 BMP8B RUNX3 FOSL1 APC SMURF2 ZFYVE9 MAPK12 BMP2 GDF11 GDF1 ACVR1B PMEPA1 FOXH1 INHBA RAF1 SMURF1 GDNF SMAD7 BMP8A

Gene list: PMC6461621-41467 2019 9634 MOESM4 ESM.xlsx-Data S1e-Differentially Expressed TGFbeta-target Genes Upregulated In TFEB S142E Mutant Tumor Over Vector FDR P 0 05 TFEB
Study: PMC6461621
